Organism: Caenorhabditis elegans
Source: Alliance of Genome Resources disease annotations
Evidence codes: IEA electronic annotation

Associated genes (61):
- cyp-13A1 (Putative cytochrome P450 CYP13A1): implicated via orthology, IEA based on CYP3A5 (Hsa)
- cyp-13A10 (Putative cytochrome P450 CYP13A10): implicated via orthology, IEA based on CYP3A5 (Hsa)
- cyp-13A11 (Cytochrome P450): implicated via orthology, IEA based on CYP3A5 (Hsa)
- cyp-13A12 (Cytochrome P450): implicated via orthology, IEA based on CYP3A5 (Hsa)
- cyp-13A2 (Putative cytochrome P450 CYP13A2): implicated via orthology, IEA based on CYP3A5 (Hsa)
- cyp-13A3 (Putative cytochrome P450 CYP13A3): implicated via orthology, IEA based on CYP3A5 (Hsa)
- cyp-13A4 (Putative cytochrome P450 CYP13A4): implicated via orthology, IEA based on CYP3A5 (Hsa)
- cyp-13A5 (Putative cytochrome P450 CYP13A5): implicated via orthology, IEA based on CYP3A5 (Hsa)
- cyp-13A6 (Putative cytochrome P450 CYP13A6): implicated via orthology, IEA based on CYP3A5 (Hsa)
- cyp-13A7 (Putative cytochrome P450 CYP13A7): implicated via orthology, IEA based on CYP3A5 (Hsa)
- cyp-13A8 (Putative cytochrome P450 CYP13A8): implicated via orthology, IEA based on CYP3A5 (Hsa)
- cyp-13B1 (Putative cytochrome P450 cyp-13B1): implicated via orthology, IEA based on CYP3A5 (Hsa)
- cyp-13B2 (Cytochrome P450): implicated via orthology, IEA based on CYP3A5 (Hsa)
- cyp-23A1 (CYtochrome P450 family): implicated via orthology, IEA based on CYP2C8 (Hsa)
- cyp-25A3 (Cytochrome P450): implicated via orthology, IEA based on CYP3A5 (Hsa)
- cyp-25A4 (Cytochrome P450): implicated via orthology, IEA based on CYP3A5 (Hsa)
- cyp-33A1 (CYtochrome P450 family): implicated via orthology, IEA based on CYP2C8 (Hsa)
- cyp-33B1 (CYtochrome P450 family): implicated via orthology, IEA based on CYP2C8 (Hsa)
- cyp-33C1 (CYtochrome P450 family): implicated via orthology, IEA based on CYP2C8 (Hsa)
- cyp-33C11 (CYtochrome P450 family): implicated via orthology, IEA based on CYP2C8 (Hsa)
- cyp-33C12 (CYtochrome P450 family): implicated via orthology, IEA based on CYP2C8 (Hsa)
- cyp-33C2 (CYtochrome P450 family): implicated via orthology, IEA based on CYP2C8 (Hsa)
- cyp-33C3 (CYtochrome P450 family): implicated via orthology, IEA based on CYP2C8 (Hsa)
- cyp-33C4 (CYtochrome P450 family): implicated via orthology, IEA based on CYP2C8 (Hsa)
- cyp-33C5 (CYtochrome P450 family): implicated via orthology, IEA based on CYP2C8 (Hsa)
- cyp-33C6 (CYtochrome P450 family): implicated via orthology, IEA based on CYP2C8 (Hsa)
- cyp-33C7 (CYtochrome P450 family): implicated via orthology, IEA based on CYP2C8 (Hsa)
- cyp-33C8 (CYtochrome P450 family): implicated via orthology, IEA based on CYP2C8 (Hsa)
- cyp-33C9 (CYtochrome P450 family): implicated via orthology, IEA based on CYP2C8 (Hsa)
- cyp-33D1 (CYtochrome P450 family): implicated via orthology, IEA based on CYP2C8 (Hsa)
- cyp-33D3 (CYtochrome P450 family): implicated via orthology, IEA based on CYP2C8 (Hsa)
- cyp-33E1 (CYtochrome P450 family): implicated via orthology, IEA based on CYP2C8 (Hsa)
- cyp-33E2 (CYtochrome P450 family): implicated via orthology, IEA based on CYP2C8 (Hsa)
- cyp-34A1 (CYtochrome P450 family): implicated via orthology, IEA based on CYP2C8 (Hsa)
- cyp-34A10 (CYtochrome P450 family): implicated via orthology, IEA based on CYP2C8 (Hsa)
- cyp-34A2 (CYtochrome P450 family): implicated via orthology, IEA based on CYP2C8 (Hsa)
- cyp-34A5 (CYtochrome P450 family): implicated via orthology, IEA based on CYP2C8 (Hsa)
- cyp-34A6 (CYtochrome P450 family): implicated via orthology, IEA based on CYP2C8 (Hsa)
- cyp-34A7 (CYtochrome P450 family): implicated via orthology, IEA based on CYP2C8 (Hsa)
- cyp-34A8 (CYtochrome P450 family): implicated via orthology, IEA based on CYP2C8 (Hsa)
- cyp-34A9 (CYtochrome P450 family): implicated via orthology, IEA based on CYP2C8 (Hsa)
- cyp-35A1 (CYtochrome P450 family): implicated via orthology, IEA based on CYP2C8 (Hsa)
- cyp-35A2 (CYtochrome P450 family): implicated via orthology, IEA based on CYP2C8 (Hsa)
- cyp-35A3 (CYtochrome P450 family): implicated via orthology, IEA based on CYP2C8 (Hsa)
- cyp-35A4 (CYtochrome P450 family): implicated via orthology, IEA based on CYP2C8 (Hsa)
- cyp-35A5 (CYtochrome P450 family): implicated via orthology, IEA based on CYP2C8 (Hsa)
- cyp-35B1 (CYtochrome P450 family): implicated via orthology, IEA based on CYP2C8 (Hsa)
- cyp-35B2 (CYtochrome P450 family): implicated via orthology, IEA based on CYP2C8 (Hsa)
- cyp-35B3 (CYtochrome P450 family): implicated via orthology, IEA based on CYP2C8 (Hsa)
- cyp-35C1 (CYtochrome P450 family): implicated via orthology, IEA based on CYP2C8 (Hsa)
- cyp-35D1 (putative cytochrome P450 cyp-35D1): implicated via orthology, IEA based on CYP2C8 (Hsa)
- cyp-36A1 (putative cytochrome P450 CYP36A1): implicated via orthology, IEA based on CYP2C8 (Hsa)
- dach-1 (CYtochrome P450 family): implicated via orthology, IEA based on CYP2C8 (Hsa)
- F56A4.3 (GST N-terminal domain-containing protein): implicated via orthology, IEA based on GSTP1 (Hsa)
- F56A4.4 (GST N-terminal domain-containing protein): implicated via orthology, IEA based on GSTP1 (Hsa)
- gst-1 (Glutathione S-transferase P): implicated via orthology, IEA based on GSTP1 (Hsa)
- gst-10 (Glutathione S-transferase P 10;glutathione transferase): implicated via orthology, IEA based on GSTM1 (Hsa), GSTP1 (Hsa)
- gst-23 (Glutathione S-transferase): implicated via orthology, IEA based on GSTM1 (Hsa), GSTP1 (Hsa)
- gst-25 (Glutathione S-transferase): implicated via orthology, IEA based on GSTP1 (Hsa)
- gst-41 (glutathione transferase): implicated via orthology, IEA based on GSTP1 (Hsa)
- Y45G12C.3 (GST N-terminal domain-containing protein): implicated via orthology, IEA based on GSTP1 (Hsa)

Further genes annotated to more specific terms (55):
acn-1, aipl-1, apb-3, copz-1, csb-1, dpyd-1, elt-1, ercc-1, F21D5.7, F21G4.1, F53H4.6, F59F5.3, hap-1, K05C4.2, let-754, mrp-1, mrp-2, mrp-7, pag-3, pgp-1, pgp-12, pgp-14, pgp-2, pgp-3, pgp-4,
pgp-5, pgp-6, pgp-7, pgp-8, pgp-9, pold-1, sec-61.A, sod-2, sod-3, srpa-68, sta-1, T14G8.3, T24H7.2, trt-1, ugt-37, ugt-39, ugt-40, ugt-41, ugt-42, ugt-52, ugt-61, ugt-62, unc-78, vav-1, vps-45,
wip-1, wshc-4, xpd-1, Y32F6B.1, ZK686.3

Disease: leukopenia
A leukocyte disorder that is characterized by a decrease in the number of white blood cells (leukocytes) found in the blood, which places individuals at increased risk of infection.
Identifier: DOID:615
Synonyms: leucopenia; leukocytopenia; leukocytopenias; leukopenias
Parent terms: is a leukocyte disease
Child terms with annotated genes: reticular dysgenesis (1); agranulocytosis (110); lymphopenia (5)
